Organism: Macaca mulatta
Source: Gene Ontology annotations
Aspect: molecular function
Evidence codes: IBA biological aspect of ancestor; IEA electronic annotation

Genes annotated directly (4):
- PTPN2: enables, IBA
- PTPN1: enables, IBA
- PTPN6: enables, IBA
- PTPN11: enables, IEA; IBA

Genes annotated directly: enables, IEA (7):
- PTPN12
- DUSP22 (dual specificity phosphatase 22)
- PTPN18
- PTPN22
- PTPN4
- ACP1 (acid phosphatase 1)
- A0A1D5QN23

GO term: non-membrane spanning protein tyrosine phosphatase activity
Catalysis of the reaction: non-membrane spanning protein tyrosine phosphate + H2O = non-membrane spanning protein tyrosine + phosphate.
Identifier: GO:0004726
Parent terms: is a protein tyrosine phosphatase activity
